# Dhfr

Organism: Mus musculus
Source: miEAA, miRTarBase mature

microRNAs (8):
mmu-miR-466i-5p, mmu-miR-124-3p, mmu-miR-466d-5p, mmu-miR-466l-5p, mmu-miR-199b-3p, mmu-miR-335-3p, mmu-miR-199a-3p, mmu-miR-466k
